Organism: Drosophila melanogaster
Source: Gene Ontology annotations
Aspect: biological process
Evidence codes: IEA electronic annotation

Genes annotated directly (1):
- PMP34 (Peroxisomal Membrane Protein 34): involved in, IEA

GO term: AMP transport
The directed movement of AMP, adenosine monophosphate, into, out of or within a cell, or between cells, by means of some agent such as a transporter or pore.
Identifier: GO:0080121
Synonyms: adenosine monophosphate transport
Parent terms: is a purine ribonucleotide transport; is a adenine nucleotide transport
